Gene set: PAX6
Species: Homo sapiens
Database: Harmonizome dataset JASPAR Predicted Human Transcription Factor Targets 2025
Description: paired box 6. This gene encodes paired box gene 6, one of many human homologs of the Drosophila melanogaster gene prd. In addition to the hallmark feature of this gene family, a conserved paired box domain, the encoded protein also contains a homeo box domain. Both domains are known to bind DNA and function as regulators of gene transcription. This gene is expressed in the developing nervous system, and in developing eyes. Mutations in this gene are known to cause ocular disorders such as aniridia and Peter's anomaly. Alternatively spliced transcript variants encoding multiple isoforms have been observed for this gene. [provided by RefSeq, May 2012] (NCBI Entrez Gene Database, 5080)
Link: https://ncbi.nlm.nih.gov/gene/5080
Set type: transcription factor
Association: target gene-transcription factor associations predicted using known transcription factor binding site motifs
Measurement: association by computational motif search

Genes (2500):
GYG2, H4C15, SLC39A13-AS1, H2BC4, FAM25G, PTBP1, AREG, AKAP17A, CNTF, TRIM6-TRIM34, DSPP, N4BP3, CSF2RA, H3C7, ANXA10, UNC13C, FOLR2, VCF2, TIRAP, ZNF136, PCDHA6, IFT81, GJB5, H2AC4, CRISP2,
CD200R1, GOLGA6L22, CHGA, HVCN1, PMPCB, KRTAP15-1, LAMP2, BABAM2, NUF2, S100G, ZNF107, SHC4, MS4A13, CBY2, CD86, CLEC1B, DEFB110, MPZ, OR12D1, ZNF547, PROC, MSANTD3-TMEFF1, ODAM, CD46, DMAC1,
H2AC11, HRNR, OR52A1, CLEC6A, UBE2V1, KCNH5, CCZ1B, OR4K1, BASP1, TMPRSS11D, SMARCB1, TRDMT1, ARSL, PKN2, CEACAM21, RIPOR2, PRAMEF26, SULT1C4, COMMD3-BMI1, SYNPO2L, OR4C11, RMI2, PREX2, ZNF670, GSTA5,
ELP3, STARD5, BRMS1L, LINC02762, PLPPR2, EFCAB12, CDH12, OR10AG1, ACKR4, YTHDF2, TRIM49, NFIA, NLRP8, CUL9, RPL31, OR52D1, GOLGA6L25, IP6K3, USP15, ANKFN1, FAM236C, PGC, HNRNPCL4, MYO16, THAP3,
CHMP4B, ANKDD1B, MT1HL1, MRPL4, COBLL1, RSPRY1, HECA, PSME3IP1, LRIF1, TAC4, ZKSCAN2, KLHL28, PCF11, ALG10B, MRPS23, SPX, LMAN2, LSM12, KIFC1, FAM149A, HMBS, USP29, POLR2J3, CCDC191, EIF5AL1,
FITM1, TUBGCP5, MAP3K20, CDC14A, CCDC91, BOLL, GRAP2, OR10A4, OR4C6, SPANXA2, GRXCR1, RHOA, PPP1R11, PGAM5, OR5AK2, SLC25A21, CST11, WNT3, WNT9B, PAPPA2, DHFR2, MACC1, ADPRH, FMO4, SCGB1D1,
SPATA7, POPDC2, RAB11A, NUDT15, RPL23A, DAZL, OR5K2, BTN3A3, MSH2, OR8J3, ZRANB1, PUS10, MGP, MTHFD2, TIGAR, BPTF, NUP205, NOPCHAP1, NMI, MT1A, PON2, IFNA8, DTX1, POLE4, STAP1,
NME4, PIGN, RELCH, RABGAP1L, EDN1, RPL11, RASL12, KBTBD13, VSTM1, SYN2, SLC25A14, SPDYE8, PSMB10, MMP12, CCR6, JPT1, AURKA, CLASP1, GYPE, KCNJ2, HDGF, AQP9, DHX34, CARHSP1, TFG,
DEFB113, TTC8, DEFB126, TMPRSS15, BOLA2B, ZSCAN5C, TPD52L3, OTOGL, GPR171, MAPRE1, GUCA1C, POLR3E, EPC2, APOL5, IL3RA, WIPF3, ZAR1L, DNAJC7, ATXN3L, SLC19A1, RASSF9, TBC1D3G, DUT-AS1, SNTN, UBE2N,
KLHL15, CCDC172, UBE2G2, ACTR8, MMUT, H1-4, PCDHGA2, ALOX15B, SERPINB12, POLR1B, MRPS17, CPO, TEX26, ZBED8, TMPRSS11B, OR4C15, ST20-MTHFS, INTS6L, EXOC1, LIMA1, OR5P3, ZBTB11, CHN1, ERLIN2, CXCL6,
LNX1, OR14J1, MED21, NRXN1, LECT2, CDYL, CRTC1, MSH6, OR2T5, CAVIN2, MRPL47, NDUFB5, RND2, CLN6, VAT1, VXN, LGALS13, TRIM49D2, IL17RD, PROZ, FAM168B, SMG9, SLC22A9, DPEP2, GLS2,
TCF23, PMEL, CYP2S1, KRTAP2-3, GTF2H2C, PHYHIPL, WFDC13, MRPL15, STXBP5L, GDNF, AKT1, CTPS1, EIF5B, ASIC5, PIP5K1A, NLRP2B, ZNHIT6, B3GALT5, POLR2B, FGGY, PIRT, OR2T1, NFKBIE, NEU2, VMA21,
THSD7B, TNPO2, SH2D2A, PHF20, RASGRP4, OR56B4, LACTB, RGPD1, OR4K5, SLC2A2, COL9A1, TRPM6, NEDD4L, TOR3A, SMC5, OCLN, EIF1AY, IDO2, TMED7-TICAM2, MBIP, CRHBP, DRC8, GAGE10, PRND, EFTUD2,
DNAAF19, XRCC1, ATP10B, TSLIG3B, ACCSL, MANEA, HOMEZ, HLA-DRB3, PRAMEF20, CARD16, LYSMD2, TMOD2, RPS4Y2, ZEB1, CDK15, OSR2, OR13F1, LIPI, OR51E2, ZNF197, OR51C1, RNASE11, PRAMEF15, IREB2, ATP1A4,
PRAMEF5, KRTAP6-2, ERVV-1, F13B, POU6F2, TSEN15, ZBTB42, RYBP, SETDB1, SYCE1L, H2AC20, OR10Z1, UPF3B, NUDT19, SAC3D1, TLR9, TRIM51G, HPD, ALG13, GPR17, OTX2, TNFAIP8, SLC26A8, COMMD3, H2BC12,
H2AC12, WASL-DT, OR5BS1, PHACTR2, ONECUT2, PRP4K, TGM1, SRFBP1, ALKBH4, GDF2, SNRNP35, SIPA1L2, SRP54, OR5D16, C5AR1, PAGE2B, SLC7A8, SH3YL1, ESRRG, KTI12, CHRNA6, DSE, MRPS18B, NSUN3, NTSR2,
ICAM2, TMPRSS11F, PSMB6, NPEPL1, URI1, CCDC74B, CABP5, TBCB, ANGPTL3, TAF1B, SDF2, HTR5A, SH3D19, GDF5, SPI1, GPX8, NTS, ELAPOR1, TSPAN13, KLHL4, MATN3, SEC22A, OR10A5, LIX1, ZNF577,
TRAPPC3L, BRD8, NEK5, COL5A2, CCNH, SPINT4, RNF135, GPAA1, ZNF614, KIF20A, DDR2, CD163L1, EIF2A, UBLCP1, KRTAP3-1, FSHR, ZNF622, ZNF783, CTLA4, FGF10, NDUFB9, CD300LD, DNASE2B, DESI2, CHMP5,
APELA, UTP14C, ACSM2A, EXOC4, CYB5R4, HMCN1, ZNF729, RSPH4A, USP2, TEX46, VSNL1, IBSP, EVA1A, HBE1, GATAD2B, XPOT, RHOH, TMEM176B, PLCG1, OR51B5, HBG2, DSC3, FNDC9, KLRC4-KLRK1, EHBP1,
AMZ2, OR2T7, USP7, PALS2, SLC25A31, ZNF519, SLC6A13, ACBD5, GOLT1A, OMA1, ARID5B, SMAD4, YOD1, YTHDC1, TFEB, TPRX2, ITGA1, UNC5D, TAF4B, CYP2C18, PELO, GALP, SLC2A14, AKR1C1, MED12,
NCF2, RBPMS, KLF5, TM9SF2, GID8, TTLL4, PTGER2, OR2A5, TLCD5, GSDMB, RNASEH2B, TPSB2, WFDC2, LAGE3, SMIM10L1, SDHD, RASSF7, TIMM8B, AOX1, ZNF718, PDLIM5, LYRM1, SLCO1B3, OR4F6, ARHGEF33,
MYOT, LMNTD2, AGAP4, OR2F1, HHATL, ZNF707, OR6C74, IPO7, KCNH8, FABP1, CD2, RNF150, OR2A7, FAM133B, OR10G4, OSBPL10, TUBG1, BNIP3, PAK4, IAPP, PRPSAP2, NPIPB12, AFF4, DST, ANXA2,
RAMP2, CYTIP, GTF2IRD2B, ACTL6A, BPNT1, RPIA, MTHFSD, GALNT1, ANKRD49, STX6, OR5AR1, NRAS, MBLAC1, ECT2, TMPRSS11E, EIF2AK3, SPDYE3, LIPJ, PPM1B, SOCS5, MRE11, DMAC2, EVI2A, ACTN4, NXF2B,
PTGES2, KRTAP21-2, ZNF564, ARSH, FPR2, SMPDL3A, ERI3, GCG, STARD3NL, ITGB1, PCDHGA4, CYSLTR1, CMTM8, LYSMD4, NEUROD6, PNRC1, SGK3, DMAP1, STX12, CTSH, OR10J4, DAND5, OR8S1, ASB12, AIG1,
CD200R1L, PIK3CG, SSBP1, ZNF723, CCDC107, ZNF595, LMOD2, MAB21L1, NCR3LG1, TBC1D26, TOPORS, TOP2A, HMGN3, ZNF454, CXXC1, UBE2QL1, SELENOP, REDIC1, ITGAL, XRCC5, ANKRD20A1, FJX1, DNAJC13, PAFAH1B2, CREB5,
METTL13, GTPBP8, KRT28, ZC3H12D, NEIL1, PLEKHF2, CGB5, PAGE4, MYL5, PLEK, TSPAN6, VDAC2, TMPRSS4, SPMIP3, TSPAN15, KRT40, REM1, MOGAT1, OR10A3, ADGRE5, IAH1, GPR4, ACTL8, FLRT3, B4GALNT3,
ZC3HC1, EMP1, AQP4, TMEM154, TFDP3, POM121C, COX7A2, IFT27, ANXA13, SEMA3A, FBXO28, FCRLB, CMTM3, CYP2C19, GCSAML, ARHGEF15, PCDHB12, CIMAP1C, POMT1, NADK2, PKIB, SERINC1, PLAU, PLA2G4A, NAP1L3,
ZNF212, BNIP3L, LONP1, AGBL1, WDR26, RPS3A, LRCH2, ZNF100, OR52H1, COL10A1, LYRM9, ZNF684, TAF1A, CTAGE8, MYCBP2, TAS2R20, IL15, KRTAP19-1, AGR3, SMOX, OR4E2, GYS2, KHDRBS2, RPS15, SPDL1,
EFCAB10, CNBP, OR6B1, AP1AR, ACP7, SOSTDC1, NLGN1, IL1A, RGSL1, COX14, TLN1, ZNF569, ETV2, ZNF559, ERMP1, CHAMP1, CREB3L4, DDX11, ZNF559-ZNF177, CEP85L, ERVV-2, TRMU, BDH1, NLRP13, BCHE,
SLC23A1, ZBTB4, POLR2A, KLRF1, MTRES1, TLCD4, UGT2B11, CPM, DBNDD2, KYNU, FBLN5, GIMAP5, EPHX4, SCARB2, GTF2E2, NAT8, IFI35, EPHA3, AICDA, TMEM204, CAMK2B, JPH3, CLEC2D, ZNF565, LMO4,
NDST4, BPGM, ADORA2A, ZNF528, BUB1B-PAK6, KRTAP11-1, OR7A5, ZCCHC10, NAALADL2, KRT18, TRIM26, HACD3, DSCAM, OR7A10, GNAI3, SF3A3, RACK1, CRPPA, FGG, RPP14, IFNE, MMRN1, CFLAR, ZGRF1, GMFB,
DEFB106A, GOLGA7, DTHD1, ATF7IP2, NFIX, HTD2, TYW2, RAB5B, SNAPC1, LAPTM4B, KRTAP19-3, GFI1B, HSPB8, UCHL1, POSTN, CXCL9, TPST1, KLRK1, FAM3B, MAGEB1, LRRC37A2, TSPYL4, NEIL2, PRPF3, NDUFB4,
MINK1, PCDH9, ARMC1, TYW1B, MEI4, TBL1XR1, MGLL, TEP1, NSD2, FCER1G, PCSK6, AEN, ABHD17C, DMBT1, TGM2, ADAD1, ZNF41, SUCLA2, CFAP70, USP43, TMEM272, CSTF1, METTL18, ZNF561, NUDCD2,
PPFIA2, NDUFS8, ZIC4, PLEKHA1, HNF1A, PRR23D2, PDE4B, DEFB112, CD84, GABRG2, ALDH8A1, IRF2, FAR1, PMM1, GIMAP7, FN3K, LDHA, TARP, REXO4, CUL5, SPDYE13, IL20, INSL4, CLYBL, TAAR2,
MTUS2, NANOG, CCDC185, DAPK1, ATG4D, KAT5, CD200, CYP4F3, ANO3, COPS4, DBX1, CEP70, KLKB1, UNC45B, PAAF1, SRSF8, VPS45, ABHD13, CXCL13, TBCE, FBF1, SERPINA2, TMEM8B, RBM45, PCSK2,
COX7A2L, DDX4, PRSS27, CCDC80, GDA, SGSM3, CHMP6, SRSF11, AEBP2, NIF3L1, LRRC40, NISCH, CCT8, TP53RK, PRRG1, RPL15, PPP2R1A, NSG2, GUCA1ANB-GUCA1A, MTCH2, COX4I1, LRRC70, PSPN, TMUB2, DNAH12,
DAZ2, DAZ4, SLC66A3, ABCB4, TPK1, SYT12, PPAN-P2RY11, SLITRK1, PPFIBP1, AARS2, LRP12, CREB3L1, PCLO, PPP2R5A, CSGALNACT1, OR2T3, LGALS9C, FSTL5, SESN3, OR8G3, NUP107, DOLPP1, JHY, NSUN7, OR9H1,
SVOPL, SNX15, VASH2, DZIP3, RNASE7, CIP2A, PTGR2, CRX, CASP7, GJD4, H2AC7, PLEKHO2, NFU1, FOXRED1, RGS18, TAF5, CENPQ, KRTAP1-4, KLHL41, TAS2R16, FAM240B, SLC38A8, CTTN, PTPRQ, CGNL1,
PTGES3, LONP2, R3HDM1, OSBPL5, TMEM174, PDLIM3, FBXL7, ZRANB3, CNOT6, DEFB107B, SCGB1C2, ZFP42, NAV2, OR56B1, DCBLD1, NR1H3, MAGI3, ALG8, IFFO1, LRRN2, ZNF44, LAMTOR1, PAGE1, SERPINB11, SERPINH1,
C1QTNF7, MATCAP1, TBC1D3I, BTG4, TMEM33, MMP10, HOATZ, VRK2, XCL1, CPNE6, AURKB, ANKEF1, CASP1, TMEM212, MYBL1, DENND3, ZNF429, TRIM55, CTAGE1, GNAZ, NHP2, PCDH17, CSPG4, PPARGC1A, TIMM22,
ZNF780A, DNAH11, COQ7, POPDC1, POLA2, BCL2A1, CAMKK1, LRRC19, OR1B1, KCTD11, HBD, KRTAP19-8, DNAJB2, STK4, ABCC2, RHOXF2, ADGRG1, SASH1, ACER3, H3-5, CDC42EP3, LRPAP1, CBR4, METTL16, CFAP57,
PLK4, DUSP12, PLEKHG5, ATG2A, PPP2R5B, COG5, OBP2B, ZMPSTE24, ACTA2, STATH, TAPT1, PPID, BRI3BP, ARMS2, COQ5, ATP2C1, VWDE, MRPS24, MYRIP, FN1, CCDC63, PCDHB9, LCE1B, PP2D1, HSPA9,
SLC1A7, SERPINB4, MAPT, RFC4, KERA, PEX13, PRAMEF18, REELD1, SAP30, MC3R, PPIP5K2, POLR1A, ZNF780B, GIN1, APOBEC3A_B, MOBP, INPP1, CHCHD4, ROCK2, CCL22, SLTM, PTPN5, TUSC3, STEAP1B, VSIG2,
TMEM43, ARID1A, HTATSF1, SLC36A4, OR2T34, TSPAN19, TCP10L, TFIP11, TMEM81, LRRIQ1, ZNF799, VRK1, TAS2R1, SLC15A5, FCGBP, TAS2R9, METTL6, ZNF443, L3MBTL2, ZPBP, SLC25A36, EMB, CST9, PLSCR3, ADGRF1,
MRGPRX4, ZNF695, TRIM16, CELF2, DEDD2, MTMR1, ZNF608, MARK2, NSUN4, TBPL2, MMP8, TEX36, MIS12, INTU, FRK, CWF19L2, FAM241A, LY6G6C, AFAP1L1, ZNF620, ZNF619, ASGR2, CS, VSIG1, HIP1R,
FKBP2, PLAAT4, MSANTD5, DEFB130A, DEFB130B, BCL2L15, DNAH14, DCAF8L1, LRRC31, KCNK16, TDO2, ERMARD, PRLH, CLEC12B, OR2A2, TVP23B, ASB1, DYNLT2, DOCK8, DDHD2, PDXDC1, SP100, EIF3I, JAM3, ST8SIA4,
FGF8, TBC1D8B, PCDH7, MRPL51, RBBP5, CLDN8, NCAPD2, ZNF705G, USP6NL, SERP2, ACAD10, NDUFAF4, PGM5, CENPI, C6orf89, OR52J3, GOSR2, RASL10A, SLC22A12, DAO, PODXL, ZC3HAV1, SND1, SPATA13, RIPK3,
IL18, HDAC9, FYCO1, LSR, REEP4, ABCC1, BMP4, LARP1, PPP1R10, CASP3, AKR1C3, CHORDC1, GAS1, TRIP10, OR52E4, SLC2A9, QDPR, TCEANC, KIF4A, LY6G5C, BFSP1, ZNF236, IFNAR2, MITF, OR5K4,
TAS2R39, DDX46, OR1F1, CRLF2, CREBRF, RNF185, DSTN, PDE11A, SKA3, SPATA16, TEKT2, SPANXD, KLHL8, GNG8, USP17L4, SASS6, ESF1, MAP2K6, MRPL57, COLEC10, SNRPA, CLXN, ZNF606-AS1, FOXN2, SERPINB5,
BLOC1S1, GPR61, RNASE10, SRRM1, NGFR, PLOD2, HEPACAM, NFX1, DLX4, TBC1D3K, PIWIL2, TTR, TMPRSS6, BMPR1A, CARS1, TMEM270, TBC1D3E, LY6S, HOXB13, BCO1, OR5D13, EBLN1, RABGAP1, ACSM6, LIMS1,
PIAS2, DPH6, TECTA, RXRG, BATF, ELSPBP1, NME5, GOLGA3, PYDC1, CDK1, KPRP, GAPT, PLPPR3, SMPD1, PPP1R21, PCDHA10, PINX1, C2CD4A, ZNF676, XCR1, RARRES2, PPIP5K1, OR4C46, KRTAP4-6, ZFAND6,
GTPBP6, MCOLN2, CA9, PHKG1, VDR, CLDN4, CDK8, SLC25A6, BTBD8, H2BK1, ALG3, INSL3, P2RY14, SRRM3, ALPK1, ARIH1, KIF15, TMEM52B, PGGT1B, VCP, NMNAT3, TTPA, NPM1, CD4, DIS3L2,
TIFA, CCNT1, PPM1L, TXNRD3, NOCT, EEF1AKMT4, USP17L30, LRRC23, OR2T35, KLK13, RNF125, IMMP2L, FAM209A, RPL4, KLHL1, USP17L28, STOX2, USP17L1, USP17L5, MT1B, USP17L29, USP17L26, USP17L27, USP17L25, PSMA4,
PAPSS1, PSTPIP2, MIXL1, ZNF765, ZNF30, SNTB2, SLC30A6, SIGLEC1, TREX1, STRIP1, OR51G2, USP17L13, USP17L11, HABP2, DNAJC5, PRKAG2, TXLNA, SLFN14, ZBTB16, POLR2M, GTF2E1, PHTF1, PCCB, DNAJC30, PCLAF,
IGF2R, PSMB4, PSMB3, KCTD18, RIMKLB, DCD, SMIM18, PRR30, EFHD1, TMEM108, ECM2, CSTB, DEFB105B, PCGF2, ZNF613, MS4A15, CACNG1, CXCL2, EML4, ZBTB43, AMTN, RRAD, FAM177A1, EHD3, E2F5,
CAPN14, A2M, MIPEP, KIR2DL4, POLG2, NRDC, ALG6, LDLRAD3, ANAPC7, SH3GLB2, LHFPL2, ACBD4, ARFGEF3, ABCA12, FUT6, OR10G8, GREM1, KRTAP12-3, TXNDC15, CENPF, NDUFB8, CCDC68, ERVK3-1, HGD, ENAM,
FAM174A, PRR15, TRIM38, ABRAXAS1, LY6S-AS1, EAF1, VARS2, CEBPZ, KLHL2, HAMP, EPYC, APRT, OR14A16, NDUFAF7, PARP15, TARDBP, OR8K3, RPL37, TMEM123, GANAB, PRL, SIKE1, SLC25A48, COX8C, TTC7B,
MGAM, CD2AP, PCARE, CIBAR1, CALM1, OR6V1, SH2D1B, PKIG, RPS26, FIBIN, PLAT, DTWD2, KPNA7, CD81, DIDO1, TTF1, SHISA3, CSTF3, ZNF268, S100A9, GAGE12B, TRIM73, CXXC5, OR4F17, CD300E,
REG3G, GLYCTK, CEP135, ITPR3, CSF3, TEX264, PLN, PRXL2A, DNAAF4, MYLK2, DCT, PRH1, GFRAL, EXTL3, KIF4B, RALA, TAS2R14, RPLP1, CRBN, KIRREL3, NPHP1, SETDB2, MRPL37, NAXE, NECTIN4,
TMEM35A, TUBB8B, SMPD3, PGLS, GPRC6A, DAOA, FAM204A, OR8B3, IGLL1, ZNF511, PLA2G12B, CLEC9A, SOD3, CR1L, FASN, OLFML3, DHX16, HSD17B12, PMM2, CT55, CSF2RB, ACOX1, CPQ, PLEKHS1, HSPB3,
OR51Q1, AMPD1, RUMY1, NR4A2, FAM110B, PKN1, NT5C1B-RDH14, IQCK, GLYAT, RXFP1, NDUFS4, SPSB2, TRIM68, FBXW12, ZNF22, OR2L2, TATDN1, RNF144A, CAPN1, ZNF112, TBKBP1, ELP4, LGMN, FERMT2, CDH17,
RIPPLY1, NTF3, PCDHA11, SORCS1, CLEC4G, EFCAB8, ATP6V0A2, MORC3, DNAJC21, WDFY1, NPAS1, NCAPH, PRKAR1A, ERCC6L, NRG1, PXK, AMELY, VKORC1, DNAAF3, PAX2, SLC5A4, INHBC, IMMP1L, PINLYP, TMEM126A,
RBL2, TMEM106A, ZNF724, RIN2, ADIPOR2, ANKRD55, ZNF84, PGK2, SH2D4B, PRKD3, KLF7, SLC13A2, ENDOV, GREB1L, ETS1, ASMTL, NCR2, SPPL2C, RRP15, NPIPA5, DLL4, ADHFE1, RELL1, VPS41, PRR20E,
CD70, CYP39A1, GBP2, GBP5, PPP1R27, OTP, OR2C3, SH2D1A, DLX2, DEFA4, PLET1, FHAD1, ERMN, TGM5, SET, RNASE8, IQCB1, MC2R, ACTR3, FOXO3B, RDH12, OR13C2, ACTBL2, HEXIM1, PERM1,
SLC35G6, FRMD3, COX6B1, FAM124A, OR51B2, AMY2B, CLDN22, IL1R2, BEST3, PDPK1, CCN3, H2BC3, FBXW10B, SERPINB2, TYR, ROS1, NFYC, TPCN1, MRPL19, PARD3, LETMD1, HTR2A, BPIFA3, DEFB116, GLT6D1,
LIMK1, SEC31A, PSMA7, GEMIN6, JAM2, IQSEC3, BOLA1, LYPLA1, YIF1B, ARRDC3, TJP3, TMEM63C, GABRA1, OR4K15, ENPP4, SRSF7, RBM34, MIER1, ACMSD, HTRA1, GBP6, PWWP3B, DNAI4, DRC10, SAXO5,
SYT4, PPP1R14A, ODF2, USP17L21, WDR49, KIF6, OR10J1, AXL, ZHX2, WDR77, EXOSC5, RHAG, MSANTD3, ZFYVE16, RNASEL, RNASE1, SPON2, IFT80, MID1IP1, PSTK, CRK, OR7A17, WDR55, USP17L19, NUDT7,
SLC16A9, UCP1, SGPP2, VPS18, TCF7L2, GAN, SYCP2L, ZNF492, OR11H6, USP17L17, USP17L12, USP17L18, IL12RB2, ING5, ICE1, DTYMK, SBSN, BCKDHA, SLC41A2, IL38, OR10P1, SPART, TAFA3, PLPP7, EXOC1L,
CIMAP2, HOXA11, GCNT3, OR5J2, CDPF1, PROS1, ARL13B, CSNK1G3, PHC2, MORC4, OR2H2, FOXP3, DNAJB4, ZFP37, KRTAP13-3, CENPE, DHX38, PRR27, BCAT1, COX18, TNFRSF9, LZTFL1, OR4S2, HECTD1, VTA1,
ZNF91, KLF17, ICOSLG, ILK, TRMT6, ERCC6L2, GPR84, SAMD9L, MYL10, USP48, LDB2, GCN1, SPANXA1, ITGA10, OR4K13, PHF6, GABRR2, ERICH6B, CLIC6, DMD, ALPK3, JMJD4, TMIGD3, TMX1, APOL2,
KCTD6, ZNF648, SOST, RAVER2, VCX, TRIM48, UNC45A, SNAP29, CCDC149, CES5A, OR5K3, RCBTB2, FAM187B, S100PBP, MYCBP, DDX47, BID, POLR2J2, POLR2J, CNOT3, OOSP2, CLDN12, IRAG2, GMCL2, GASK1B,
EEIG2, SMIM35, TRIML2, PTPN21, CDRT4, NANOGP8, PRIMPOL, POLR3B, ELOF1, ESYT1, TPRG1, ZNF706, ZC3H10, ZC3H18, LEO1, AASDH, OR5B17, DCSTAMP, C4BPB, FRMPD4, RBP3, TOMM20, VEGFB, LEMD3, CD69,
GABPA, SENP6, NDUFA5, FAM156B, SLC25A41, SMARCD1, IMPA1, SACK1D, PCDHA9, PTPRU, IFNL2, GMPR, DLC1, ID4, ZNF681, RPS3, NEDD4, KNL1, SLCO1B3-SLCO1B7, FKBP11, DYNC1I2, MPHOSPH9, PDHA2, OR4D6, DCTN3,
ALDH5A1, CHRNA9, SLAIN2, FAM20B, MKRN3, TUBA8, CCL21, OR6C75, RAB39B, PATE2, FGF13, NDFIP1, RNF146, GPRC5A, ESD, GRM3, ZNF766, IKZF4, SYNDIG1, PMVK, TSFM, RNF6, USP13, USP51, LMO3,
SLC5A2, BBC3, SRPX2, PCDHGA10, TMEM95, MBD4, VIM, RPL14, TOPBP1, OR8G1, ZMYM4, ESCO2, YIPF2, OR10H4, TIMM29, OR5D3, MARK4, PBLD, IGSF5, SLC32A1, POLE3, FOXH1, SLC25A53, OR14K1, SCLY,
ZNF654, CHRM3, PPP4R2, BTBD10, FBXL15, GNRH2, UBE2S, ORAI1, MFF, CNTNAP4, LRRTM3, XPNPEP2, GPR3, CLTA, TBP, INO80C, MSX1, PARS2, ZNF862, PPP1CB, PPP1R16A, RBMS3, SRGAP1, HTR3D, CYP4F2,
ACSL5, OTUD4, VGLL4, CC2D1B, POLR1G, RUSF1, IDI1, PRPH2, RHBDD2, PATE4, ZDHHC22, ALOXE3, DNAJC10, ANKRD61, ANKRD66, SMAD3, ENDOG, CCDC59, BLVRB, FGF17, ALDH2, GABRG1, MMP13, GALNT2, CD226,
SETD7, IDH3B, ATRAID, SLC22A6, HEPHL1, LONRF2, ANKK1, MOGAT3, METTL25, BIRC3, FAM184A, FBXO8, NOL6, PDLIM7, TRO, NCALD, KLF10, WDR37, MFSD2A, SLAMF1, DEFB104B, ZNF253, ATP2B4, VCX3B, OR2D3,
FMOD, ATP5PB, MACROH2A2, CCN4, ANKRD40CL, CBLL2, POU2AF2, EPCIP, ZNF658, FANCL, YY1AP1, PCDHA13, ZCCHC12, BPY2B, PCDHGA5, UGT8, OR13A1, TRIM23, ASH1L, MSTO1, MFN2, FRMPD1, PRPF18, EPHB1, ABCA4,
FNDC3B, MYO1H, TMEM128, VPS26A, BPY2, GNAT2, AQR, ZNF37A, EPB41, ATXN3, PRSS48, TSG101, THAP2, CD1E, PPARG, XAF1, NUAK1, ZBTB6, SPANXB1, SBK3, FFAR3, ACOT4, AMY1C, AIFM1, AWAT1,
GREB1, OR52E5, TGDS, EIF4B, TENT4B, RETREG1, MTARC2, CCDC198, SERPINB3, NFYA, BCL2L14, FGB, HERC3, ZFP90, ACY1, CD244, TMED9, XAB2, LCN9, DUOX1, OR5H14, NAALADL1, AGO1, USP38, CYP4Z1,
ADM2, CYP17A1, MRPS34, WWC1, CAAP1, SARS2, LEFTY1, OR4C13, PTGFR, SIRT4, ADH1A, MUC5B, ZBTB40, DPEP1, CRB1, DDX41, PPBP, TMEM120B, CD1B, PRPF39, MS4A4E, SLC6A5, TIMM23, ISG15, EIF4A2,
PET100, SLCO4A1, LRRCC1, THOC2, KRTAP6-1, DDX17, TIMM23B, BHLHE41, RPL28, SYNGAP1, CEMIP2, BICRAL, IHO1, IFTAP, OPA3, CCDC175, WDR13, CYP2D7, TMEM247, MSR1, TNFRSF10A, CPA6, SERINC2, OAZ3, NOX4,
PXMP4, PCYOX1L, MRPL48, KCNC1, CNBD1, ZKSCAN5, ZXDB, IPO9, IGHMBP2, CD83, GRAPL, PSMA8, KRTAP9-2, HNRNPH3, TRMT10B, NLRP7, ADAMTS19, EXOC2, SP6, MRPL21, TRDN, RPL32, ANKRD12, CEP152, CD99,
DMTF1, PRRG4, MRPL9, NOP10, NPIPB11, CDKL1, HSPA12B, PPP2R2B, CEACAM6, CWF19L1, PTPDC1, RCAN1, RAG2, TAFA1, SLC60A2, MAGT1, GALNTL6, FTCDNL1, GPR146, SLC38A6, ZNF493, DAPL1, RMDN2, ZNF81, CTBP2,
OAZ1, GML, OR1M1, PRAMEF12, LAYN, SLC14A1, FLVCR2, ZNF367, SLC25A51, FUS, CANX, LRRC39, DEFB127, SLC25A26, MAST2, DGKQ, PBDC1, OR5AN1, SLC39A12, FBLIM1, IDUA, EML6, FDPS, CYP2U1, AADACL2,
ATG14, SLC16A12, SIGLECL1, RPL41, MAPRE2, GGTLC2, TEK, ID1, NR0B1, PPP2CB, LSG1, SLC41A3, FRMD4A, GPAT4, SOFU1, STMP1, DUSP13B, FAM240A, CIROZ, SMIM39, REG1A, HOXA2, XIRP2, CFAP69, NRIP3,
ATP6V1E1, HTN1, GTF3C1, ZSCAN16, AP3M2, G0S2, WDHD1, GLTPD2, LDLRAD4, ANXA3, HTN3, CDC14C, IGF2BP1, FANCD2OS, PRAMEF2, CLCN3, ZFP36L1, NAA11, KIF2A, HMGN1, TSSK2, ANKS6, FABP3, LCORL, LRRC53,
SLC25A3, PDIA3, SPOPL, SLC26A9, NEK1, CARD18, CCKAR, CAPN13, FSBP, PHLDB2, SOCS4, DOK1, OR11H12, PLEKHA3, ADPRHL1, PLPP6, NUP42, QARS1, PCNX1, DNAI7, KATNIP, H3-4, UPK1A, OR52N1, MPC2,
PRH2, MORN5, RELB, ZCCHC17, PAGE2, CDH18, UGT2B15, MTRF1, CST7, PIK3IP1, NXNL1, CCDC7, PMP2, LPAR4, SNRNP40, KCNJ16, PMS2, PGM2, GPRC5D, BANF1, OR8K1, ARL4D, MAGEC3, FAT4, OR4X2,
SAXO2, CMSS1, SURF6, MAP2K1, GPT2, EIF1AD, UBE2I, CCDC39, TIPIN, CR2, FBXW8, CXCL5, NDUFA8, OR2W3, RPP30, LRRC37B, DAPP1, GJA10, UNC13B, ISG20, MAGEA3, SPINK5, SACK1B, SOX4, SAP18,
KBTBD12, FAM153A, TFPI, PRKCG, TLR8, AMZ1, NELFCD, SYT14, AIMP2, CYCS, KCND2, IQCF1, CHUK, GRAMD1C, EFL1, CZIB, IARS1, ZNG1B, ZNF593OS, DORIP1, POU5F1B, SPG21, AGXT, ETV3L, MMAB,
GSTA2, HLA-DQA2, NIT2, SMR3B, ATAD5, KXD1, ITM2C, CEP250, RAD51B, DTWD1, TOPAZ1, USP30, FAM227B, CFAP221, ZNF317, IL17F, FNBP1L, CBL, OVCH1, THSD1, TMC2, RASSF6, ZNF692, NUDT13, PIBF1,
CACNA1E, NME1-NME2, OR10A7, MAP7D3, VWA5B2, CDH9, MED27, SOX7, RCOR3, CFHR5, TMEM91, CLDN5, ARF6, PHLPP2, PXDC1, OR2L13, FAM133A, FBXO21, TAF12, CD72, SRGN, ELOVL6, BLCAP, GRK3, MARCHF4,
OR4N4C, MIURF, ZNF117, SLC17A1, POU4F2, AGMO, CKMT2, FMR1, ITGB8, IL36R, SLC6A16, CALHM3, ZNF540, LCE5A, PCDHGB1, MPC1L, KPNA2, SCGB2A1, TMPO, TNFRSF10C, ASL, TEX35, HOXD11, PRDX4, G6PC2,
NRSN1, ECHDC2, LOC105378220, OR2G6, SPDYE11, RGPD4, FRRS1, CD74, COX11, ALPK2, RSPO3, CACNA1F, CCL2, ATG12, GSTM1, EMC10, SON, CCRL2, ERV3-1, SPINK6, IL22RA2, TANGO6, GNL1, BNIPL, KLRC3,
CFHR3, LRFN5, MBL2, TCP11L1, SYCP2, RAB44, NR1I2, ULBP3, SCYL3, STXBP4, SNCA, ZAN, SPDYE17, RGS22, DUSP18, WDSUB1, DECR1, SLC2A4, ROPN1B, MIGA2, CAVIN4, TRMT9B, CFAP141, SPDYE12, HSFX3,
NGLY1, ALG2, PDP2, SLC29A3, MFSD11, SERINC5, POLR3H, UGT2B10, TMEM67, MAT2B, RNLS, RABGGTB, RINL, TBK1, TRIM25, APLP1, LAS1L, WFDC12, GRM8, MAP3K4, IFT122, BRPF3, BIRC2, ASMT, SEC61B,
MACF1, SLC25A46, ZBTB41, PDLIM2, ADGRE1, ZBTB5, CSRP1, PDE6C, PDE6D, SELPLG, KLRC4, PLEKHG6, SF3B3, CRYM, RNASEH1, STXBP1, STXBP3, GPN2, CDK7, COG6, CYB5B, CHEK2, SRP9, OR51M1, L3MBTL1,
SCEL, NIBAN2, LBHD2, LOC107987479, H2AC14, VPS50, H2BC14, CCDC200, ETDC, FSHB, NREP, ZNF57, EXOSC3, PUS3, PSMA5, KRTAP20-2, UBA7, EFNA2, KCNJ6, NBEA, GJD3, IQGAP3, MASP1, GOLM2, DNAAF11
